mmu-miR-20a-5p
Mus musculus, Enrichr library miRTarBase 2017

Set type: experimentally supported targets of a microRNA
Resource: http://mirtarbase.mbc.nctu.edu.tw/

Genes (45):
Timp2, Cd28, Trp53inp1, Vegfa, Zfpm2, Pdp2, Fgfr1op2, Ppp1r3b, Bmp4, Il10rb, Tgfbr2, Fgf10, Pten, Rest, Bmpr2, Fam227a, Kdm6b, Zbtb7a, Ulk1, Mctp2, Ptp4a2, Egln1, Ubxn2a, Nedd4l, Mapk14,
Ago4, Ep300, Mef2c, Tbx3, Kdm2a, TP63, App, Neurl1b, Stat3, Id1, Zbtb41, Osr1, Hbp1, Sqstm1, St8sia3, Atg16l1, Shox2, Morf4l1, Pcdh10, Larp1
